Organism: Homo sapiens
Source: miEAA, miRPathDB GO Biological process mature

microRNAs (34):
- hsa-miR-101-3p
- hsa-miR-1179
- hsa-miR-130b-3p
- hsa-miR-135a-5p
- hsa-miR-138-5p
- hsa-miR-141-3p
- hsa-miR-155-5p
- hsa-miR-181a-5p
- hsa-miR-18a-5p
- hsa-miR-203a-3p
- hsa-miR-205-5p
- hsa-miR-206
- hsa-miR-21-5p
- hsa-miR-22-3p
- hsa-miR-2277-5p
- hsa-miR-27a-3p
- hsa-miR-27a-5p
- hsa-miR-27b-3p
- hsa-miR-33a-5p
- hsa-miR-34a-3p
- hsa-miR-34a-5p
- hsa-miR-34c-3p
- hsa-miR-4256
- hsa-miR-4750-3p
- hsa-miR-484
- hsa-miR-488-5p
- hsa-miR-548ac
- hsa-miR-548bb-3p
- hsa-miR-548d-3p
- hsa-miR-548h-3p
- hsa-miR-548z
- hsa-miR-744-5p
- hsa-miR-9-5p
- hsa-miR-92a-3p

microRNA set: steroid hormone mediated signaling pathway
